Organism: Homo sapiens
Source: miEAA, miRPathDB GO Biological process mature

microRNAs (60):
- hsa-miR-891a-5p
- hsa-miR-126-3p
- hsa-miR-92a-3p
- hsa-miR-22-3p
- hsa-miR-132-3p
- hsa-miR-92a-1-5p
- hsa-miR-23b-3p
- hsa-miR-518c-3p
- hsa-miR-29b-3p
- hsa-miR-155-5p
- hsa-miR-9-5p
- hsa-miR-223-3p
- hsa-miR-135a-5p
- hsa-miR-27a-3p
- hsa-miR-182-5p
- hsa-miR-200c-5p
- hsa-miR-429
- hsa-let-7f-2-3p
- hsa-miR-184
- hsa-miR-212-3p
- hsa-miR-21-5p
- hsa-miR-199a-5p
- hsa-miR-101-3p
- hsa-miR-185-5p
- hsa-miR-4433b-3p
- hsa-miR-26a-5p
- hsa-miR-196b-5p
- hsa-miR-181b-5p
- hsa-miR-25-3p
- hsa-miR-34a-5p
- hsa-miR-183-5p
- hsa-miR-422a
- hsa-miR-33b-5p
- hsa-miR-210-3p
- hsa-miR-543
- hsa-miR-146a-5p
- hsa-miR-200c-3p
- hsa-miR-378a-3p
- hsa-miR-18a-5p
- hsa-miR-106b-5p
- hsa-miR-100-5p
- hsa-miR-141-3p
- hsa-miR-29c-3p
- hsa-miR-451a
- hsa-miR-206
- hsa-miR-200b-3p
- hsa-miR-200a-3p
- hsa-miR-324-5p
- hsa-miR-125a-5p
- hsa-miR-181a-5p
- hsa-miR-205-5p
- hsa-miR-494-3p
- hsa-miR-221-3p
- hsa-miR-92b-3p
- hsa-miR-625-3p
- hsa-miR-186-5p
- hsa-miR-34a-3p
- hsa-miR-138-5p
- hsa-miR-29a-3p
- hsa-miR-331-3p

microRNA set: cellular response to decreased oxygen levels
